mitochondrial RNA processing
Gallus gallus, Gene Ontology annotations

The conversion of a primary RNA molecule transcribed from a mitochondrial genome into one or more mature RNA molecules; occurs in the mitochondrion.

Identifier: GO:0000963
Parent terms: is a RNA processing; is a mitochondrial gene expression; part of mitochondrial RNA metabolic process
Child terms with annotated genes: mitochondrial RNA 5'-end processing (3); mitochondrial RNA 3'-end processing (7); mitochondrial mRNA processing (2); mitochondrial tRNA processing (13); mitochondrial mRNA polyadenylation (4); mitochondrial polycistronic RNA processing (1)
Aspect: biological process
Evidence codes: IBA biological aspect of ancestor; IEA electronic annotation

Genes annotated directly (1):
- FASTKD5 (FAST kinase domains 5): involved in, IEA

Genes annotated directly: involved in, IBA (5):
FASTK, FASTKD1, FASTKD2, FASTKD3, TBRG4

Further genes annotated to more specific terms (19):
- ANGEL2 (angel homolog 2)
- CDK5RAP1 (CDK5 regulatory subunit associated protein 1)
- ELAC2 (elaC ribonuclease Z 2)
- GTPBP3 (GTP binding protein 3 (mitochondrial))
- LRPPRC (leucine rich pentatricopeptide repeat containing)
- MTO1 (mitochondrial tRNA translation optimization 1)
- MTPAP (mitochondrial poly(A) polymerase)
- PNPT1 (polyribonucleotide nucleotidyltransferase 1)
- PRORP (protein only RNase P catalytic subunit)
- RPUSD4 (RNA pseudouridylate synthase domain containing 4)
- SLIRP (SRA stem-loop interacting RNA binding protein)
- SUPV3L1 (Suv3 like RNA helicase)
- TRIT1 (tRNA isopentenyltransferase 1)
- TRMT10C (tRNA methyltransferase 10C, mitochondrial RNase P subunit)
- TRMT5 (tRNA methyltransferase 5)
- TRMT61B (tRNA methyltransferase 61B)
- TRMU (tRNA 5-methylaminomethyl-2-thiouridylate methyltransferase)
- TRNT1 (tRNA nucleotidyl transferase 1)
- TRUB2 (TruB pseudouridine synthase family member 2)
